Gene list: larva
Species: Drosophila melanogaster
Database: FlyEnrichr library Anatomy GeneRIF Predicted zscore
Set type: genes predicted for the term from their co-expression with genes already linked to it

Genes (11):
dlp, numb, Inx2, ed, shg, N, noc, goe, ci, Inx3, hbs
